# hindlimb digit 2 phalanx

Organism: Mus musculus
Source: Alliance of Genome Resources curated wild-type expression
Aspect: anatomical structure

Genes expressed here (161):
- Abtb2: (TS23, RNA in situ) PMID:21267068
- Acot6: (TS23, RNA in situ) PMID:21267068
- Aqp1: (TS23, RNA in situ) PMID:21267068
- Asb4: (TS23, RNA in situ) PMID:21267068
- Bcl9l: (TS23, RNA in situ) PMID:21267068
- Bmp3: (TS23, RNA in situ) PMID:21267068
- Brpf3: (TS23, RNA in situ) PMID:21267068
- Btbd3: (TS23, RNA in situ) PMID:21267068
- Caly: (TS23, RNA in situ) PMID:21267068
- Camkv: (TS23, RNA in situ) PMID:21267068
- Ccn2: (TS23, RNA in situ) PMID:21267068
- Cdh13: (TS23, RNA in situ) PMID:21267068
- Cdkl4: (TS23, RNA in situ) PMID:21267068
- Cebpz: (TS23, RNA in situ) PMID:21267068
- Cenps: (TS23, RNA in situ) PMID:21267068
- Chad: (TS23, RNA in situ) PMID:21267068
- Cit: (TS23, RNA in situ) PMID:21267068
- Clca3a1 (chloride channel accessory 3A1): (TS23, RNA in situ) PMID:21267068
- Clcn2 (chloride channel, voltage-sensitive 2): (TS23, RNA in situ) PMID:21267068
- Cmtm5: (TS23, RNA in situ) PMID:21267068
- Col10a1: (TS23, RNA in situ) PMID:21267068
- Col27a1: (TS23, RNA in situ) PMID:21267068
- Col2a1: (TS23, RNA in situ) PMID:21267068
- Col4a6: (TS23, RNA in situ) PMID:21267068
- Col9a1: (TS23, RNA in situ) PMID:21267068
- Creb5: (TS23, RNA in situ) PMID:21267068
- Crispld1: (TS23, RNA in situ) PMID:21267068
- Cspg4 (chondroitin sulfate proteoglycan 4): (TS23, RNA in situ) PMID:21267068
- Cthrc1: (TS23, RNA in situ) PMID:21267068
- Cytl1: (TS23, RNA in situ) PMID:21267068
- Daam2: (TS23, RNA in situ) PMID:21267068
- Dbx2: (TS23, RNA in situ) PMID:21267068
- Disp1 (dispatched RND transporter family member 1): (TS23, RNA in situ) PMID:21267068
- E330013P04Rik (RIKEN cDNA E330013P04 gene): (TS23, RNA in situ) PMID:21267068
- Efnb1: (TS23, RNA in situ) PMID:21267068
- Egfr: (TS23, RNA in situ) PMID:21267068
- Eme1: (TS23, RNA in situ) PMID:21267068
- Emp3: (TS23, RNA in situ) PMID:21267068
- Emx2: (TS23, RNA in situ) PMID:21267068
- Enpp2: (TS23, RNA in situ) PMID:21267068
- Epb41l1: (TS23, RNA in situ) PMID:21267068
- Epha7: (TS23, RNA in situ) PMID:21267068
- Erg: (TS23, RNA in situ) PMID:21267068
- Esx1: (TS23, RNA in situ) PMID:21267068
- Fat3: (TS23, RNA in situ) PMID:21267068
- Fbln2 (fibulin 2): (TS23, RNA in situ) PMID:21267068
- Fgfrl1: (TS23, RNA in situ) PMID:21267068
- Fibin: (TS23, RNA in situ) PMID:21267068
- Fkbp9: (TS23, RNA in situ) PMID:21267068
- Flnb: (TS23, RNA in situ) PMID:21267068
- Fmod: (TS23, RNA in situ) PMID:21267068
- Foxc2: (TS23, RNA in situ) PMID:21267068
- Foxf2: (TS23, RNA in situ) PMID:21267068
- Foxp2: (TS23, RNA in situ) PMID:21267068
- Foxq1: (TS23, RNA in situ) PMID:21267068
- Fry: (TS23, RNA in situ) PMID:21267068
- Fsd2: (TS23, RNA in situ) PMID:21267068
- Gale: (TS23, RNA in situ) PMID:21267068
- Gli1: (TS23, RNA in situ) PMID:21267068
- Gli3: (TS23, RNA in situ) PMID:21267068
- Gm5648 (predicted pseudogene 5648): (TS23, RNA in situ) PMID:21267068
- Grin2a: (TS23, RNA in situ) PMID:21267068
- Grin3a: (TS23, RNA in situ) PMID:21267068
- H2-T22 (histocompatibility 2, T region locus 22): (TS23, RNA in situ) PMID:21267068
- Hand2: (TS23, RNA in situ) PMID:21267068
- Haus4: (TS23, RNA in situ) PMID:21267068
- Hes1: (TS23, RNA in situ) PMID:21267068
- Hmga2: (TS23, RNA in situ) PMID:21267068
- Hoxa13: (TS23, RNA in situ) PMID:21267068
- Hs6st2 (heparan sulfate 6-O-sulfotransferase 2): (TS23, RNA in situ) PMID:21267068
- Hsd17b4: (TS23, RNA in situ) PMID:21267068
- Ier5l: (TS23, RNA in situ) PMID:21267068
- Ihh: (TS23, RNA in situ) PMID:21267068
- Irx1: (TS23, RNA in situ) PMID:21267068
- Ism1 (isthmin 1, angiogenesis inhibitor): (TS23, RNA in situ) PMID:21267068
- Itgb8: (TS23, RNA in situ) PMID:21267068
- Itpr3: (TS23, RNA in situ) PMID:21267068
- Jdp2: (TS23, RNA in situ) PMID:21267068
- Jun: (TS23, RNA in situ) PMID:21267068
- Kcnmb1: (TS23, RNA in situ) PMID:21267068
- Kcnmb4: (TS23, RNA in situ) PMID:21267068
- Klf2: (TS23, RNA in situ) PMID:21267068
- Klk7 (kallikrein related-peptidase 7 (chymotryptic, stratum corneum)): (TS23, RNA in situ) PMID:21267068
- Lars1: (TS23, RNA in situ) PMID:21267068
- Lmbrd2: (TS23, RNA in situ) PMID:21267068
- Lpar4: (TS23, RNA in situ) PMID:21267068
- Lrrtm1: (TS23, RNA in situ) PMID:21267068
- Mapk8ip2: (TS23, RNA in situ) PMID:21267068
- Marchf2: (TS23, RNA in situ) PMID:21267068
- Matn3: (TS23, RNA in situ) PMID:21267068
- Mef2c (myocyte enhancer factor 2C): (TS23, RNA in situ) PMID:21267068
- Mettl22: (TS23, RNA in situ) PMID:21267068
- Mia: (TS23, RNA in situ) PMID:21267068
- Mir140: (TS23, RNA in situ) PMID:21267068
- Mir292: (TS23, RNA in situ) PMID:21267068
- Mir300: (TS23, RNA in situ) PMID:21267068
- Mir34b: (TS23, RNA in situ) PMID:21267068
- Mir350: (TS23, RNA in situ) PMID:21267068
- Mir434: (TS23, RNA in situ) PMID:21267068
- Mir770 (microRNA 770): (TS23, RNA in situ) PMID:21267068
- Mn1: (TS23, RNA in situ) PMID:21267068
- Mycl: (TS23, RNA in situ) PMID:21267068
- Nans (N-acetylneuraminic acid synthase (sialic acid synthase)): (TS23, RNA in situ) PMID:21267068
- Ncmap (noncompact myelin associated protein): (TS23, RNA in situ) PMID:21267068
- Ndrg2: (TS23, RNA in situ) PMID:21267068
- Nexmif: (TS23, RNA in situ) PMID:21267068
- Nog: (TS23, RNA in situ) PMID:21267068
- Osr1: (TS23, RNA in situ) PMID:21267068
- P4ha3: (TS23, RNA in situ) PMID:21267068
- Pamr1: (TS23, RNA in situ) PMID:21267068
- Pcdh11x (protocadherin 11 X-linked): (TS23, RNA in situ) PMID:21267068
- Pcsk6: (TS23, RNA in situ) PMID:21267068
- Pdzrn4: (TS23, RNA in situ) PMID:21267068
- Peli2: (TS23, RNA in situ) PMID:21267068
- Phf14: (TS23, RNA in situ) PMID:21267068
- Plcg2: (TS23, RNA in situ) PMID:21267068
- Plekhb1: (TS23, RNA in situ) PMID:21267068
- Por: (TS23, RNA in situ) PMID:21267068
- Pou3f3: (TS23, RNA in situ) PMID:21267068
- Prickle1 (prickle planar cell polarity protein 1): (TS23, RNA in situ) PMID:21267068
- Ptch1: (TS23, RNA in situ) PMID:21267068
- Pth1r: (TS23, RNA in situ) PMID:21267068
- Rimklb (ribosomal modification protein rimK-like family member B): (TS23, RNA in situ) PMID:21267068
- Robo1: (TS23, RNA in situ) PMID:21267068
- Runx1: (TS23, RNA in situ) PMID:21267068
- Runx2: (TS23, RNA in situ) PMID:21267068
- Runx3: (TS23, RNA in situ) PMID:21267068
- Scn5a: (TS23, RNA in situ) PMID:21267068
- Scrg1: (TS23, RNA in situ) PMID:21267068
- Scx: (TS23, RNA in situ) PMID:21267068
- Serinc5: (TS23, RNA in situ) PMID:21267068
- Serpine2: (TS23, RNA in situ) PMID:21267068
- Slc27a1: (TS23, RNA in situ) PMID:21267068
- Slc29a1: (TS23, RNA in situ) PMID:21267068
- Slc35e3: (TS23, RNA in situ) PMID:21267068
- Slc38a2: (TS23, RNA in situ) PMID:21267068
- Slc44a1: (TS23, RNA in situ) PMID:21267068
- Slc7a3: (TS23, RNA in situ) PMID:21267068
- Smoc1 (SPARC related modular calcium binding 1): (TS23, RNA in situ) PMID:21267068
- Sorbs2: (TS23, RNA in situ) PMID:21267068
- Sox4: (TS23, RNA in situ) PMID:21267068
- Spmip6 (sperm microtubule inner protein 6): (TS23, RNA in situ) PMID:21267068
- Stard3nl: (TS23, RNA in situ) PMID:21267068
- Stat3: (TS23, RNA in situ) PMID:21267068
- Sult1c2: (TS23, RNA in situ) PMID:21267068
- Supt16: (TS23, RNA in situ) PMID:21267068
- Tcam1: (TS23, RNA in situ) PMID:21267068
- Tcf7l2: (TS23, RNA in situ) PMID:21267068
- Tgfbi: (TS23, RNA in situ) PMID:21267068
- Tle2 (transducin-like enhancer of split 2): (TS23, RNA in situ) PMID:21267068
- Tmem50b: (TS23, RNA in situ) PMID:21267068
- Tnmd (tenomodulin): (TS23, RNA in situ) PMID:21267068
- Tox: (TS23, RNA in situ) PMID:21267068
- Trmt10c: (TS23, RNA in situ) PMID:21267068
- Uhrf1: (TS23, RNA in situ) PMID:21267068
- Wscd2: (TS23, RNA in situ) PMID:21267068
- Wwp2: (TS23, RNA in situ) PMID:21267068
- Zc3h18: (TS23, RNA in situ) PMID:21267068
- Zc3h7a (zinc finger CCCH type containing 7 A): (TS23, RNA in situ) PMID:21267068
- Zfp469 (zinc finger protein 469): (TS23, RNA in situ) PMID:21267068
- Zim1: (TS23, RNA in situ) PMID:21267068

Identifier: EMAPA:19126
Parent terms: is a hindlimb phalanx; part of hindlimb digit 2
